Organism: Rattus norvegicus
Source: Alliance of Genome Resources disease annotations
Evidence codes: IEA electronic annotation

Associated genes (1):
- Hepacam (hepatic and glial cell adhesion molecule): implicated via orthology, IEA based on HEPACAM (Hsa)

Disease: megalencephalic leukoencephalopathy with subcortical cysts 2B
A megalencephalic leukoencephalopathy with subcortical cysts characterized by infantile-onset macrocephaly and mildly delayed motor development associated with white matter abnormalities that improve with age, and sometimes mental retardation that has material basis in heterozygous mutation in the HEPACAM gene on chromosome 11q24.
Identifier: DOID:0080317
Synonyms: MLC2B; remitting megalencephalic leukoencephalopathy with subcortical cysts 2B, with or without impaired intellectual development; remitting megalencephalic leukoencephalopathy with subcortical cysts 2B, with or without intellectual disability; remitting megalencephalic leukoencephalopathy with subcortical cysts 2B, with or without mental retardation
Parent terms: is a autosomal dominant disease; is a megalencephalic leukoencephalopathy with subcortical cysts; is a intellectual disability
